Disease: maple syrup urine disease
Species: Xenopus tropicalis
Database: Alliance of Genome Resources disease annotations
Description: An organic acidemia that is caused by a deficiency of decarboxylase leading to high concentrations of valine, leucine, isoleucine, and alloisoleucine in the blood, urine, and cerebrospinal fluid and characterized by an odor of maple syrup to the urine, vomiting, hypertonicity, severe mental retardation, seizures, and eventually death unless the condition is treated with dietary measures.
Identifier: DOID:9269
Synonyms: BCKD deficiency; branched chain alpha keto acid dehydrogenase deficiency; Branched Chain Ketoaciduria; Branched-Chain Ketoacidurias; Classical Maple Syrup Urine Disease; Classic Maple Syrup Urine Disease
Parent terms: is a organic acidemia; is a Metabolic Brain Diseases, Inborn; is a amino acid metabolic disorder
Child terms with annotated genes: maple syrup urine disease type IA (1); dihydrolipoamide dehydrogenase deficiency (1); maple syrup urine disease type IB (1); maple syrup urine disease type II (1)
Evidence codes: IEA electronic annotation

Associated genes (4):
- bckdha (branched chain keto acid dehydrogenase E1, alpha polypeptide): implicated via orthology, IEA based on BCKDHA (Hsa), Bckdha (Dme)
- bckdhb (branched chain keto acid dehydrogenase E1, beta polypeptide): implicated via orthology, IEA based on BCKDHB (Hsa)
- dbt (dihydrolipoamide branched chain transacylase E2): implicated via orthology, IEA based on Dbct (Dme), dbt (Dre)
- bcat2 (branched chain amino-acid transaminase 2, mitochondrial): implicated via orthology, IEA based on Bcat2 (Mmu)

Further genes annotated to more specific terms (1):
dld
